Factor: ZNF33A (zinc finger protein 33A)
Species: Homo sapiens
Database: ChIP-Atlas target genes
Method: ChIP-seq peaks within 1 kb of the transcription start site, averaged over public experiments; at most 1,000 genes are listed

Genes ranked by mean peak score (1000):
NPAS4, IQSEC3, XKR7, MTRNR2L2, HTR5A, CELSR3, TUBG2, MTRNR2L8, CPLX2, RAB37, GLRA1, CHGB, L1CAM, RANBP3, STX16, BARHL1, MAPK8IP2, LHFPL5, INSM2, ABCC6, H4C12, NME1-NME2, NME1, SNAP25, TIGD1,
EIF4E2, HEATR5A, SLC39A3, IPO4, HPCA, WDR36, DDX1, NUF2, SLC44A1, POLR3E, EPHA10, GCFC2, GTF2H2, HES3, MED23, DCP1A, OGDHL, IKZF3, H4C3, CDK5RAP1, PEX3, ADAT2, GTF2H2C, SCFD1, POLR2J3,
RPS7, CCDC92B, FZD5, NAGK, ZNF337, MTF2, NEURL2, CTSA, HEMK2, GTF2H2C_2, ATF3, ZBTB45, IRF9, MRPL44, KANSL3, COMMD1, DTD2, AAR2, PLEKHM3, TMEM230, MRPS23, SURF6, KIF16B, H4C11, CRB1,
EIF2D, CCT4, ZNF721, PIGG, CSTF1, CBFA2T2, AURKA, MTIF2, CTNNB1, HSPE1-MOB4, HSPE1, HSPD1, SLC12A5, NTSR2, CLDN12, GINS1, USPL1, HMGB1, PGRMC2, SYS1, NAA20, TSN, VGF, STK4, GMCL1,
STAT1, RBM12, CPNE1, SLC25A10, NDUFS3, KBTBD4, HECTD1, SLC7A6OS, PRMT7, MIA2, DCPS, DDX18, SNX17, EIF2B4, ZNF425, ZNF398, ENOSF1, DRG2, BUD13, NDUFAF5, ESF1, EFTUD2, DNAAF19, WAC, RPL27,
CBX1, ANKRD36, NDUFS7, RABGGTA, KATNA1, RTF2, CLEC16A, STX18, RWDD1, UTP11, SNRPB2, PSMF1, AURKAIP1, NHLRC1, SRRM3, NRL, DCAF11, TMEM186, SF3A3, PMM2, FAM227B, DTWD1, ZCCHC3, SACK1D, E2F6,
NPPB, NABP1, CMTR2, MRPL40, HIRA, DHRS4L2, CTNNBL1, PPP1R3C, DYNC2I1, GOT2, MRPL21, IGHMBP2, HBQ1, COPS8, LUC7L, PTPN4, LEMD3, MARCHF7, SCAND1, RPS3, RANBP2, C19orf53, ABCF1, TINF2, LRRC59,
ANKRD36C, AGPS, MRPS31, MRPL24, ATP7B, ALG11, METTL9, PCNA, COG7, ZNF286A, WASHC2C, VTA1, NMBR, DHDDS, ZFYVE27, YARS1, S100PBP, COPS7B, CMTR1, G2E3, SLC30A6, ESCO1, C2CD5, ABT1, FANCL,
TTPAL, TCAIM, EAPP, CPPED1, AATF, NBPF1, MCOLN1, RBSN, MRPS18C, HELQ, USP30, UNC80, TMEM106B, TM9SF1, KCNK12, BRMS1L, ABCA3, WFDC3, DNTTIP1, VPS16, PCED1A, CRNKL1, CFAP61, SNRPC, SLX1B,
SLX1A, MFF, CTDP1, COMMD2, BOLA2B, BOLA2, POLE4, AP1G2, ZC3H6, RPS6, HDAC4, TTC23L, NDUFA12, STAT3, MRPL58, CCDC83, MRTFB, TRIAP1, SPAG16, RBM28, CCDC88A, TCFL5, AP3S2, SNRPB, SEC14L1,
PSMD3, OXA1L, TOMM34, ZCCHC7, DPY30, TMA16, NFE2L2, MLST8, UNC50, UGGT1, KDM3A, COA5, MOB4, METTL1, G6PC3, EEF1AKMT3, RAB5IF, EEF1AKMT2, MRPL3, SRBD1, SLC33A1, NOC3L, C7orf25, SLC25A36, RRN3,
PRORP, PPP2R3C, FITM2, CRBN, CEP295, TMEM170A, PRKRA, PJVK, ZSCAN30, DCAF10, CYP20A1, XRN2, TSSC4, RPS15A, NUP54, CTR9, BIRC5, SNRPD1, NME6, GTF2H3, EIF2B1, AARS2, PDRG1, PCNX4, CYB5R4,
PAFAH2, NUBP1, MRPL45, KCNH6, CHD8, C10orf88, ZC3H15, FUS, WTAP, SOD2, SEC23B, NXF1, GALK2, COPS2, TOP1, SECISBP2L, LATS1, CHEK1, TMEM242, DYNLT2, MSL2, GOPC, ERMARD, ACTR3, PNPO,
EVI5, EIF4A3, PRMT5, EXOSC6, PSMA6, PNPLA8, PMS2, NPRL2, DEF6, CYB561D2, AIMP2, TRIP4, PPP4R3B, NUS1, PTPRS, PKN2, NUP153, MRPS35, EXD1, DHRS4, CNPPD1, CHP1, ZNF180, MIEN1, KIZ,
CCNC, BOLA2-SMG1P6, NHEJ1, MAFB, IDH3B, SLX9, RPL31, UBE2Q1, PLD3, DUS2, DDX28, COG6, C19orf47, ANKEF1, RBM45, NCOA3, TACO1, SPRYD7, MAP2K2, USP31, TAF1B, STEAP2, INTS12, GSTCD, PRICKLE4,
FRS3, CACTIN, FAABTP, NEK2, ESD, CCDC43, ZNF23, VARS2, MRPL38, DNMT3A, CCNL1, ZNF292, TEFM, RAD50, OPA1, NCBP2AS2, NCBP2, FDXR, ARL6IP1, ZNF891, ZNF451, ZNF10, MMAA, SCGN, NOB1,
MRPL27, KAT5, EME1, TOX4, RPS3A, RAB2B, PCTP, FAM177A1, DNAJC10, MANBAL, CDKN2C, TMEM127, THUMPD1, SCAF11, RNF141, CIAO1, SMPDL3A, PKP4, HAAO, FRG1, TSEN15, SRFBP1, MTERF1, LRP2BP, ANKRD37,
ZSWIM7, TTC19, SVOP, YIPF2, WBP2, TIMM29, STMP1, RPL15, PYURF, PIGY, NKIRAS1, LMCD1, INTS5, HERC3, SLC25A21, PSMC5, FTSJ3, CDIP1, CCAR2, SEC23A, BAIAP2, ZNF26, TBL3, MFN1, TMEM101,
RPS10-NUDT3, RPS10, EXOC2, RAB18, CFAP20, TRUB2, TMEM217, TBC1D22B, MZT2A, MTHFSD, COQ4, ZNF232, TFRC, PRRG2, NUP107, NOSIP, MED4, MARCHF4, CIAO2B, CES2, TP53I3, TAP2, RMND5A, NUTM1, NOP10,
AMMECR1L, ZBTB9, SMIM26, PYGB, NBPF15, APMAP, TOR1AIP1, TMC7, SRSF6, NDC80, METTL4, NOL11, MED15, CHRM4, ANKRD46, ALKBH2, AHI1, ZNF846, ZNF426, ZNF391, PCIF1, ODC1, NET1, MRM3, MORN2,
GLOD4, DHX57, BLOC1S6, MRPS5, COQ8A, CHMP4A, CAMLG, ATP5MC2, ZCCHC4, UBR4, TUBGCP3, NDUFAB1, MITD1, HNRNPLL, CCNA2, ACYP2, PRKAR1B, NANP, M6PR, KLRG1, TMEM14B, TAF7, NOL10, EPM2A, DDX56,
ZNF212, UTP3, SF3B6, SAR1B, RABL2B, PSME3, MTX2, MAGOHB, FAM228B, PPM1D, MBD1, ZNF248, PIGF, CRIPT, MRPL39, HIBCH, USP42, ROMO1, NFS1, KCTD5, DPY19L4, CEP192, THTPA, HIRIP3, FBXO33,
DDX42, CPNE4, CCDC47, BECN1, ZNF862, TSGA10, SLC35A3, DNAJC9, COQ7, C2orf15, TTC33, SRP54, PAK1IP1, MAVS, C6orf52, TASP1, SUGP2, SPTBN1, H3C3, FRA10AC1, DCTN1, ARMC6, RTEL1, PSMB5, MMUT,
FBXO38, EIF3CL, EIF3C, DYNLRB2, CENPQ, TSPAN10, POLE3, NPLOC4, CLN5, C9orf43, AMZ2, TMEM18, TMEM115, MYH7B, MFAP3, GSS, FAM114A2, CCDC28A, SLC3A2, RPS15, PPP1R11, KANSL1, EIF1, DBI, C2orf76,
AGL, ZNF567, ORC5, ACSL3, TXNDC15, NUP62, NPHP1, IL4I1, HMGN4, C2orf42, BLOC1S5, ATF5, XYLB, L3HYPDH, KNOP1, JKAMP, CAAP1, BMS1, TTC32, THAP5, SPATA2, FOXN2, ERLEC1, DNAJB9, CDC73,
ASB3, ANKAR, TTLL4, SAYSD1, DNAH14, C16orf46, ZNF461, SNRNP200, CISD1, ATR, AFTPH, TAOK2, PTCD3, POLR1A, FANCI, ARL14EP, ZER1, SUMO1, NAE1, LOC112694756, ITGB3BP, GINS3, EFCAB7, ATIC, ACAD9,
TRMT61B, TIPIN, SRSF11, PRMT3, PIGU, PDE1C, LRRC40, HPS3, DHRS4L1, TYSND1, R3HCC1, NAT10, FAM120B, ATAD2B, TAF3, SF3B1, RSPH3, NOL7, NDUFAF1, EXO1, ASNSD1, ASDURF, TSEN54, STXBP3, HAUS4,
GRM2, GOSR2, CASKIN2, ASCC1, ANAPC16, TOP3B, STAM2, SRSF1, SLC35H1, SEC62, ICE2, GSPT1, DNAJA2, PA2G4, NECAP2, KIFC1, RALGAPB, PRPF6, OSBPL8, MRPL48, EPS8, DDX50, TBC1D19, RMND1, LSM2,
IMPDH2, GGCX, DCPH1, TJAP1, PALB2, NUP85, MTHFD2L, GNE, DCTN5, THUMPD3, H1-2, FBRS, DYNC2I2, CNEP1R1, C6orf89, BRWD1, SLC25A51, RPP38, USP32, UBFD1, TMX4, TMEM209, REXO5, RBM34, NOTCH2,
GMNN, ERI2, EARS2, CDK5RAP3, CCDC107, ALAD, TOMM22, PLS1, NCAPG, MTMR2, MRPL1, CKLF-CMTM1, CKLF, ATG16L1, ANKRD36B, ZNF501, SMARCAL1, NUDT7, MEIS1, KIF3B, ZNF554, ORMDL3, MICOS13, HSD11B1L, HBS1L,
H4C8, GOSR1, AP3S1, AHCY, NANS, ATP6V0D1, ZKSCAN8, YWHAQ, SF3A2, PSMD9, PPWD1, PLEKHJ1, HPD, DHX8, DHX16, CENPK, ZSCAN12, ZNF2, WDR11, SENP1, SDR39U1, RPAP2, RBL1, PFKM, MED31,
GOLGA4, GLMN, C17orf100, ACBD4, ZNF529, ZNF382, PRR3, MINDY2, KLF11, INTS1, GNL1, WWOX, RRM1, RIN1, RBBP9, RARS1, PMS1, ORMDL1, C14orf119, ASXL1, AP3M2, ACIN1, XKR4, TMEM214, LDHA,
DNAJC6, ZNF3, USP37, SNAP47, SEC24A, PTRHD1, MDM4, JMJD4, ICAM1, CNOT9, CENPO, BCL2L2-PABPN1, BCL2L2, ASB6, ZNF84, WDFY1, SOS1, RAF1, HEMK1, FAM47E-STBD1, FAM47E, DDX11, CDC27, SLC35E2A, RPGRIP1L,
MED20, LSM5, ISOC1, FTO, BYSL, TK1, SMN2, SMN1, RPLP2, PMVK, ING2, CNTRL, C5, ABCB6, VCP, SULT1A4, SULT1A3, SPAG4, PANK3, METTL2A, TSLIG3B, ERI1, ECI1, CXXC1, ZGPAT,
UBA52, SRCAP, LOC730183, KLHL12, CDC5L, BCAS3, ARFRP1, XRCC5, TNS1, SMG8, PPIL4, H4C15, H4C14, UBAP2L, PRMT2, PPARD, LTAP1, ATG7, ARHGEF7, ZFP1, STK36, RNF25, PFDN4, NSA2, GFM2,
FAM220A, CSE1L, CENPA, ZNF843, ZFPL1, WDR43, THAP6, FASTKD4, STMN3, PTPRA, MRS2, FAM133B, DNAJC18, DIABLO, CDCA5, ZNF484, TOMM7, SST, SLC30A5, RPL23, NRSN2, ZNF780A, ZNF615, ZNF25, UBR2,
TTC31, TPD52L2, GNAI3, FASTKD1, CRKL, CCDC142, ZNF607, ZMPSTE24, UCKL1, TMEM161B, SNRPE, MRPL10, LRRC46, FBXW9, DCAF8, ZBTB49, VPS29, SACM1L, RAD9B, NR1D1, LYAR, TPR, TBC1D22A, PPIL3, ODR4,
NIF3L1, IPO13, FZR1, DDX19A, CCNT2, ARMC5, ALG10B, ZSCAN26, ZNF184, TRPC4AP, TARBP2, NGDN, UCHL5, TGFBI, RO60, RNF130, MDC1, HPCAL1, EXD2, CCDC59, CASP10, RIMOC1, BRAP, BNIP1, ACAD10,
UQCC2, TEP1, RFC2, PMPCB, FBXO4, EDEM2, ZNF343, UBE2Z, TRIM37, STIP1, SGO2, RBM18, RAD54L2, NUP35, MRRF, GHDC, GARS1, CBS, BANP, ZSWIM1, ZNF546, ZNF530, ZNF322, YIPF3, UFSP2,
SDHD, SCAMP5, RBBP5, PUS1, PSMC2, POLR2C, POLR1C, HUS1, FBXO5, ZNF350, TIMM22, STT3B, REXO4, PHF1, ORC4, MBD5, KDSR, KDM8, EIF1AD, CIMIP6, BANF1, ANK1, ZNF354B, TUFM, TPRKB
